# CPEB1 (cytoplasmic polyadenylation element binding protein 1)

Organism: Homo sapiens
Source: ChEA3 tissue library, skin
Content: genes co-expressed with the factor in samples of this tissue

Co-expressed genes (300):
RP11-737G21.1, KISS1, RP11-578F21.10, CTD-2526L21.3, AC254952.1, CLCF1, RP11-218D6.3, RP4-620E11.5, AC055876.1, RP11-736N17.9, SUMO2P13, PSMA6P3, RP11-434C1.4, RP5-862K6.4, TERF2IP, ZNF688, SLC25A48, HOXD12, ZNF414, CTD-3162L10.5, CELF5, CELF4, GBP1P1, RP11-451G4.2, FAM110D,
GPR35, AFMID, RP11-628J14.1, CDKL1, USF1, CD3G, AC091493.1, ZNF66, DAW1, RP11-434C1.5, PPIL6, MIR9-1HG, DPP6, SIAE, RHD, MMACHC, CTD-2062F14.2, GPR137, NIFKP4, GCM1, SUZ12P1, ALG14, AC006499.5, C9orf78, TBR1,
ADRB1, CRB1, CCNDBP1, AC004386.4, CAMK2B, MYO3B, EMX2, SYCP3, AC090958.5, RPS3AP46, ABC7-42418200C9.1, LMO3, TRIM72, CRYBB2, RPS2P45, AC005237.2, SYT12, CSF2RA, SIX3, AC008686.1, EFR3B, MTHFD2P1, LRRC37A, TMC5, RSRC1,
GDPGP1, CFAP157, HES7, RP4-569D19.5, HTATSF1P1, C16orf54, ZNF333, UBTFL11, SCUBE1, HMGN1P14, LYPD4, ANKS4B, SERAC1, PGBD4, RP11-154D6.2, OPRK1, VAMP2, PIGX, LLNLF-187D8.1, SHOX, SFI1, PCDHB1, RP11-535N6.2, LRRC4C, RP5-928E24.4,
GRIA4, SULT1A1, PCDHGB6, KXD1, SLC25A51P2, TNFSF13B, GPLD1, RP11-586K12.7, RP11-475F14.1, UBDP1, IGHVIII-67-3, TSPY23P, GU182338.2, RP11-598G2.1, ELOCP12, ELOCP6, RP4-655C5.7, CTD-3216D2.4, AC008641.1, WI2-2221J1.1, USP9YP16, RP11-726G23.8, IGLVVII-41-1, REXO1L9P, TRIM60P10Y,
RP1-81D8.6, IGHVII-67-1, SLC25A1P2, RAB9AP5, RP11-586K12.5, RP11-529J17.5, IGHVIII-26-1, RP11-468N14.8, DNAJC19P2, RP11-395E19.5, RP11-76H14.5, AC005042.1, AC006499.9, AC008622.1, AC009121.1, AC011380.1, AC012363.1, AC016734.1, AC018902.1, AC022210.1, AC026449.1, AC055866.1, AC063956.1, AC063956.2, AC069499.1,
AC073130.2, AC104581.1, AC105009.1, AL138751.1, AL158839.1, AL162426.1, AL356135.1, AP001888.1, CH17-184J24.2, CH17-184J24.3, CH17-184J24.4, CH17-220P3.1, CH17-220P3.2, CH17-220P3.3, CR759815.1, CR847794.1, CT476828.15, CT476828.7, CT476828.8, GU182339.6, GU182343.5, GU182351.11, GU182354.3, GU182354.5, GU182358.3,
IGHD1-1, IGHD1-14, IGHD1-20, IGHD1-26, IGHD1-7, IGHD1OR15-1A, IGHD1OR15-1B, IGHD2-21, IGHD4-11, IGHD4-17, IGHD4-23, IGHD4-4, IGHD4OR15-4A, IGHD4OR15-4B, IGHD5-12, IGHD5-18, IGHD5-24, IGHD5-5, IGHD5OR15-5A, IGHD5OR15-5B, IGHD6-13, IGHD6-19, IGHD6-25, IGHD6-6, IGHD7-27,
IGHV1OR16-2, IGHVIII-22-2, REXO1L10P, RP1-66C13.2, RP11-145M9.2, RP11-147B8.3, RP11-157B13.10, RP11-23E10.5, RP11-324E6.8, RP11-32B5.4, RP11-483E23.12, RP11-536P16.11, RP6-166C19.17, RP6-166C19.18, RP6-166C19.20, RP6-166C19.23, SPDYE13, TRBD1, TRDD1, TRDD2, TRDD3, USP9YP24, VN1R105P, WI2-1043J20.1, XXBAC-BCX105G6.11,
RP11-413N13.1, RP11-1437A8.2, NMTRS-TGA3-1, AC010518.3, CTD-2057D4.2, RP11-5K16.3, ELOCP10, ELOCP34, IGHD3OR15-3A, IGHD3OR15-3B, RP11-373F14.2, KRT18P53, LL22NC03-102D1.16, IGLV3-31, IGHVIII-67-2, AL049872.1, AC006445.1, GU182352.6, USP9YP33, NUP210P2, AC098784.1, USP9YP35, CH17-223I5.10, AC009892.2, GU182343.7,
AC005176.3, RP11-536C10.22, IGLVI-42, TSPY16P, AC010518.2, AC017019.1, RP4-608O15.4, RP11-373F14.1, RP4-562D20.2, RP11-536C10.17, AC137675.1, AL133475.1, RP11-27G13.5, IGHVIII-25-1, LA16C-60G3.5, RP11-317O24.3, GNG5P1, GU182353.5, IGHVIII-5-1, AC007967.2, AC137527.2, AC126407.1, TRAPPC2P8, RP11-147B8.2, IGHVII-65-1,
RP11-284H12.1, RP11-144A16.5, RP1-37N7.7, KRTAP9-10P, RPS28P1, RP11-139F9.1, XXBAC-B33L19.10, RP11-5C23.4, TRIM41, AL135842.1, CTC-281M20.3, AC010154.2, MRPS18BP1, RP11-856M7.7, RP11-269M20.2, IGHVIII-47-1, DBET, YWHAEP2, RP5-1114G22.1, RP11-1118M6.2, USP9YP12, AC097463.2, CTD-3093M3.1, TSPY24P, RP11-192I24.1
